GO term: negative regulation of keratinocyte differentiation
Species: Xenopus laevis
Database: Gene Ontology annotations
Description: Any process that stops, prevents, or reduces the frequency, rate or extent of keratinocyte differentiation.
Identifier: GO:0045617
Synonyms: down regulation of keratinocyte differentiation; down-regulation of keratinocyte differentiation; downregulation of keratinocyte differentiation
Parent terms: is a negative regulation of epidermal cell differentiation; is a regulation of keratinocyte differentiation; is a negative regulation of multicellular organismal process
Regulates: negatively regulates keratinocyte differentiation
Aspect: biological process
Evidence codes: IEA electronic annotation; ISS sequence or structural similarity

Genes annotated directly (3):
- shoc2.S (SHOC2 leucine-rich repeat scaffold protein S homeolog): acts upstream of or within, ISS
- extl3.L (exostosin like glycosyltransferase 3 L homeolog): acts upstream of or within, IEA
- extl3.S (exostosin like glycosyltransferase 3 S homeolog): acts upstream of or within, IEA
